Organism: Drosophila melanogaster
Source: Gene Ontology annotations
Aspect: biological process
Evidence codes: IMP mutant phenotype

Genes annotated directly (2):
- Mer (Merlin): involved in, IMP PMID:11171392
- par-1 (par-1): involved in, IMP PMID:11231123

Further genes annotated to more specific terms (190):
hb, Myd88, Parp1, RasGAP1, Tbcb, asun, sll, CSN5, stau, fs(1)h, rl, cact, mon2, tsu, mir-184, Hrb27C, tll, armi, smg, spoon, spn-B, Vps25, Raf, Pka-C1, D,
Kots, sog, spn-F, osk, Asx, gus, Grip128, rin, clos, cnc, Psc, papi, mus301, tej, sax, Rbsn-5, mael, Rab35, jvl, fs(1)M3, Dp, Kr, pum, Dsor1, pho,
dlg1, Pcl, Vps36, nanos, Elp6, Sce, capu, ksr, cad, lost, bowl, egl, zip, btz, pll, tld, Med, tsl, Grip75, Rok, scrib, oc, bai, CkIIalpha, heph,
MED31, gammaTub37C, esc, lin, flw, Tl, Pat1, swa, cni, aos, capt, qin, psq, vas, faf, krimp, mago, enc, Cbl, ndl, Pc, Ge-1, Egfr, snk, Syp,
loco, Ras85D, trk, cnk, Mkrn1, fs(1)N, Rab6, Scm, Vml, ph-p, orb, spir, N, Dg, l(2)gl, cic, Sry-delta, SmD3, slp1, sqh, grk, E(z), lic, cuff, wek,
vls, Chc, csw, CkIIbeta, aPKC, tor, bcd, chic, CG7483, slmb, sqd, lsn, dos, DCP1, kni, baz, Lis-1, DCTN2-p50, bru1, gd, didum, spn-E, BicD, Khc, Pka-R1,
gt, pip, aub, lig, rump, ea, exu, 14-3-3zeta, fs(1)K10, DCP2, tud, Dhc64C, Moe, csul, Tm1, spn-A, milt, 14-3-3epsilon, sty, spn-D, Fmr1, sel, bic, dpp, pk,
spz, IKKepsilon, Shc, Hsp83, wbl, wkd, glo, msps, mira, dl, cactin, Antp, Rab11, sktl, Pkc98E

GO term: axis specification
The establishment, maintenance and elaboration of a pattern along a line or around a point.
Identifier: GO:0009798
Parent terms: is a pattern specification process
Child terms with annotated genes: embryonic axis specification (110); oocyte axis specification (115); proximal/distal axis specification (3); anterior/posterior axis specification (128); dorsal/ventral axis specification (73); anterior/posterior axis specification, follicular epithelium (3); specification of axis polarity (8); left/right axis specification (1)
